# EBNA1BP2 (EBNA1 binding protein 2)

Organism: Homo sapiens
Source: TFLink, small- and large-scale evidence

Targets (324):
ABCB9 ABCC1 ABCC5 ABCD3 ACE ACSM3 ACTN4 ADAM15 ADNP2 AGA AGAP1 AGL AGTPBP1 AHNAK AKAP1 AKAP11 ALG5 ALKBH6 AMACR ANKRD13D ANTKMT ASB1 ASF1B ASPHD1 ATG4C
ATP13A1 ATP8B3 ATXN7L1 AZGP1 BBIP1 BCL6 BORCS8 BRWD1 C11orf24 C16orf89 C19orf81 C2orf15 C2orf92 CACNA1D CACNA2D2 CAMKMT CCL4L1 CDC7 CDK5RAP1 CFAP221 CHCHD6 CIPC CIZ1 CLPTM1L CLSTN3
CLXN CMPK2 COL2A1 COMT COQ8A CPVL CREBRF CTNNA1 CUX1 CYBRD1 DAG1 DARS1 DCLRE1B DDHD1 DHRS7 DIDO1 DIP2A DMRTA2 DNAAF1 DNAH12 DNAJC6 DNM1 DOC2B DPM1 DROSHA
DSG1 DYNC1I1 DYNLRB2 EFNA5 EHD4 EMCN ENO3 EPC2 ERAP1 ERF ERI3 ETNK1 ETV5 EXO5 EXOSC8 FAIM FAM117A FARP2 FBXO8 FCMR FCRLB FOXP2 FUT4 G3BP2 GABRA6
GABRB2 GCK GCKR GCNT2 GFOD2 GFRA2 GIMAP5 GIPR GIT1 GLRA1 GNA11 GPA33 GPAT4 GPATCH1 GRAMD2B GRK1 GRPR GSDME GTF3A HAPSTR1 HAVCR2 HCFC1R1 HECTD1 HGS HLCS
HMGN1 HNRNPK HNRNPU HPCAL1 ICE1 IDO1 IFNLR1 IFT27 IGF1R IGFBP2 IGFLR1 IL20 IL6R INPP5F INPPL1 INSL6 INTS12 IQCH IRAG2 IRF1 ITPKB ITPR2 KAT7 KCNJ13 KIAA0319
KRIT1 KRTAP8-1 LAIR1 LAIR2 LAMB1 LARS1 LENEP LRRC75B LYL1 MAK MAP3K2 MASP2 MBD3 MCRS1 MED24 MEF2B MFN1 MFRP MIGA2 MIR9-1HG MMACHC MOK MTHFD2 MTHFSD MYO10
MYO1C MYPOP MZF1 NDUFA10 NEK6 NF2 NFE2L3 NFKB1 NME2 NMNAT2 NOTCH3 NRXN3 NSMF NT5DC3 NUDC NUDCD1 NXN OSBPL9 OSTC OXR1 PABIR1 PAG1 PHLDB2 PIGC PIGR
PITPNB PIWIL4 POU2AF1 PPP1R10 PPP2CB PPP3CC PRDM4 PREPL PRPF40B PRR34 PSME3IP1 PSMG1 PTCD3 PTPRS QTMAN R3HCC1L RAB1B RAB40B RAPGEF4 RASGEF1C RBM22 RBP5 RCC1 RELB RFC1
RFXANK RGMA RLIG1 RNF145 RNF187 RPL10 RPL26L1 RPL28 RSAD2 RSPRY1 RTF2 SACK1F SAMD4A SELENOK SEMA4D SETDB1 SGK1 SGTA SH2D2A SH3BP4 SHOC2 SIDT1 SLC14A1 SLC23A2 SLC25A37
SLC26A7 SLC27A1 SLC2A9 SLC38A2 SLC39A3 SLC39A8 SLC43A2 SLC6A1 SMARCA2 SMTN SNRPF SNTG2 SOX13 SPATA6 SPC24 SPTAN1 SRC SRSF10 SSB SSPOP STIM1 STRN4 STX17 STX18 SVIP
SYT16 SYVN1 TAB2 TAB3 TAF1C TARDBP TARS3 TGS1 THBS4 THSD1 TMBIM1 TMEM216 TMEM238 TMEM68 TMF1 TMSB15A TMSB15B TNFAIP8 TNRC6B TOR2A TRANK1 TRAPPC12 TRAV6 TRIM14 TRIM3
TTC7A TTI2 TXNRD2 TYK2 UBE2D3 ULK1 UROD USP43 UXS1 VSIG10 VTI1A WNK2 XPO7 XRCC1 ZBTB48 ZNF107 ZNF146 ZNF268 ZNF331 ZNF34 ZNF565 ZNF626 ZNF696 ZNF85
